Organism: Homo sapiens
Source: Harmonizome dataset HMDB Metabolites of Enzymes
Set type: metabolite
Association: protein-metabolite associations by manual literature curation
Measurement: association by literature curation

Genes (34):
- APOA1 (apolipoprotein A1)
- APOA4 (apolipoprotein A4)
- APOA5 (apolipoprotein A5)
- APOB (apolipoprotein B)
- APOC3 (apolipoprotein C3)
- APOE (apolipoprotein E)
- CD36 (CD36 molecule (CD36 blood group))
- CEL (carboxyl ester lipase)
- CES1 (carboxylesterase 1)
- CETP (cholesteryl ester transfer protein)
- CPT1A (carnitine palmitoyltransferase 1A)
- CPT1B (carnitine palmitoyltransferase 1B)
- CPT2 (carnitine palmitoyltransferase 2)
- DGAT1 (diacylglycerol O-acyltransferase 1)
- DGAT2 (diacylglycerol O-acyltransferase 2)
- LIPA (lipase A, lysosomal acid type)
- LIPC (lipase C, hepatic type)
- LIPE (lipase E, hormone sensitive type)
- LIPF (lipase F, gastric type)
- LIPG (lipase G, endothelial type)
- LPL (lipoprotein lipase)
- MGLL (monoglyceride lipase)
- MOGAT1 (monoacylglycerol O-acyltransferase 1)
- MOGAT2 (monoacylglycerol O-acyltransferase 2)
- MOGAT3 (monoacylglycerol O-acyltransferase 3)
- MTTP (microsomal triglyceride transfer protein)
- P4HB (prolyl 4-hydroxylase subunit beta)
- PLB1 (phospholipase B1)
- PNLIP (pancreatic lipase)
- PNLIPRP1 (pancreatic lipase related protein 1)
- PNLIPRP2 (pancreatic lipase related protein 2 (gene/pseudogene))
- PNPLA3 (patatin like domain 3, 1-acylglycerol-3-phosphate O-acyltransferase)
- PNPLA4 (patatin like domain 4, phospholipase and triacylglycerol lipase)
- SLC27A1 (solute carrier family 27 member 1)

Gene set: TG(20:4(5Z,8Z,11Z,14Z)/18:4(6Z,9Z,12Z,15Z)/20:4(5Z,8Z,11Z,14Z))
Link: http://www.hmdb.ca/metabolites/HMDB54276
